3'-phosphoadenosine 5'-phosphosulfate biosynthetic process
Sus scrofa, Gene Ontology annotations

The chemical reactions and pathways resulting in the formation of 3'-phosphoadenosine 5'-phosphosulfate, a naturally occurring mixed anhydride. It is an intermediate in the formation of a variety of sulfo compounds in biological systems.

Identifier: GO:0050428
Synonyms: 3'-phosphoadenosine 5'-phosphosulfate anabolism; 3'-phosphoadenosine 5'-phosphosulfate biosynthesis; 3'-phosphoadenosine 5'-phosphosulfate formation; 3'-phosphoadenosine 5'-phosphosulfate synthesis; 3'-phosphoadenosine 5'-phosphosulphate biosynthesis; 3'-phosphoadenosine 5'-phosphosulphate biosynthetic process
Parent terms: is a purine ribonucleotide biosynthetic process; is a purine ribonucleoside bisphosphate biosynthetic process; is a sulfur compound biosynthetic process; is a 3'-phosphoadenosine 5'-phosphosulfate metabolic process
Aspect: biological process
Evidence codes: IBA biological aspect of ancestor; IEA electronic annotation

Genes annotated directly (2):
- PAPSS1 (3'-phosphoadenosine 5'-phosphosulfate synthase 1): involved in, IEA
- PAPSS2 (3'-phosphoadenosine 5'-phosphosulfate synthase 2): involved in, IBA; IEA
